# increased bone trabecula number

Organism: Mus musculus (genes given as human orthologs)
Source: Harmonizome dataset MPO Gene-Phenotype Associations
Set type: phenotype
Association: gene-phenotype associations from phenotyping studies of knockout mice
Measurement: association by various assays depending on phenotype

increased number of intersecting plates and spicules in cancellous bone which form a meshwork of intercommunicating spaces filled with blood vessels and marrow; in mature bone, the trabeculae are aligned in parallel with the lines of major compressive or tensile force (Mammalian Phenotype Ontology, MP_0010868)

Genes (31):
INPP4B, SLC5A2, TNFRSF11A, PHOSPHO1, CTSK, CAV1, LRRK1, PTPRE, SOST, CLCN7, NBR1, APOE, TMEM64, AGTR2, CEBPB, SLC5A1, TNFSF11, PDIA3, SBNO2, NCOR2, CSF1, GALNT3, PTPN2, FARP2, CD68,
HIVEP3, GATA1, SIGLEC15, TYROBP, FOS, JDP2

Link: http://www.informatics.jax.org/searches/Phat.cgi?id=MP:0010868
